PMC9473489-CTM2-12-e990-s010.xlsx-five UP DEGs list-Unnamed 3
Homo sapiens, Enrichr library Rummagene signatures

Study: PMC9473489
Set type: gene sets mined from supplementary tables of open-access papers
Resource: https://rummagene.com/

Labelled up (724):
PILRB, NAT9, PPIC, SPR, PLEKHJ1, UFD1, CDC20B, NXF1, ZMIZ1, KCNJ12, HCFC1, FAM171A1, IRF3, CD81, CYRIB, SQSTM1, SMARCA1, ATG101, DHRS1, SPECC1L, A4GALT, PRSS33, ACOX3, PRRC2A, TOR3A,
THAP4, ENGASE, ZFPM1, DCAF4L2, CACNB1, DLK1, IGFL4, RBM38, PGM2, QSOX1, AP2S1, NDEL1, TMEM44, DOK2, FZR1, PMPCB, HSD11B1, DNAL1, HLA-DRB4, DDX60, ATG13, PMP22, KMT2D, PTPN21, MRPL22,
ZNF777, FANCF, SFXN3, ADORA2B, FAF1, RALGDS, TBX20, LRRC75A, MYDGF, FAHD2B, PIANP, PCGF3, CYTH3, STAMBPL1, MAP3K2, TIMCC, TSPYL5, IL7R, CCDC106, SKIC2, SKI, NAA10, DDB2, TFPI2, CYB561D2,
TMEM171, SLC7A5, CD24, CIB2, PRKCE, PLEKHM2, TMUB2, MRFAP1, PINK1, EPPK1, TMEM217B, NT5M, GPX4, CDK10, SH3GLB2, MYCLP1, TNFRSF12A, FLNC, RCC2, REC8, FAHD2A, FOXO3, NATD1, CFAP91, TUBAL3,
FBLIM1, RDH11, ZFAND3, DCAF4L1, AREG, FBXL6, TMEM39A, EXTL2, NTHL1, ENDOV, TRIM66, FAM86B1, MAPK8IP3, DPP4, UQCRFS1P1, FSTL3, ABR, HIPK4, KLHL11, NOTCH2, BNC2, IGFL2, RTL8B, TONSL, GPR107,
DUS1L, SYTL5, GFI1, ALPP, DCXR, HLA-DRB3, STARD3, CDC34, SHLD1, SIDT2, CALM3, ARMH1, COMMD4, GHDC, CCDC137, NR2C2AP, ASB1, CHCHD2, RIPK1, DDX19A, ZNF672, NCLN, SPEN, PECAM1, ARHGEF11,
PCYT2, ALPG, CARS2, POM121C, JTB, TMEM87B, HTR7, IGFL3, PTPRM, LDHA, SLC23A2, RNH1, OR2L8, CPSF4, CYP26B1, SACK1E, RASSF5, ELOA, ADAMTS14, CCDC85B, DAND5, DRAM1, KCNK3, TGIF1, IL6ST,
ZDHHC11B, LPCAT4, ISCU, BRD3, SLC38A12, TBCD, UQCRFS1, HIRA, TEX264, MYO15B, EHD1, ZNF746, TOR1B, KCTD12, ZSCAN4, EGR1, TMEM255B, TTLL12, BAG2, SLC43A3, SASH1, CSDC2, ZSCAN5DP, PRSS16, ZNF219,
EEF2KMT, NSMAF, SLC36A2, CCDC69, GIGYF1, SLC2A6, CCDC97, ATXN7L2, HEBP2, TMEM179B, GLRX, KCNN3, POP7, ATP5IF1, ZNF367, GUCY2C, ACP3, TUBGCP6, MYOM3, KIF21B, DYNC2I2, CDH5, FN3K, ACOT4, BRPF3,
MRPL4, NUDC, CCKBR, SSR3, INPP5J, ERVFRD-1, TM4SF1, PAK4, CORO1C, NDUFB10, UBXN1, ALPI, COL26A1, TBC1D22A, FBXO31, TRAF2, WBP1L, LONP1, NFATC4, TIA1, PRDX5, DGKQ, COL4A3, ENTHD1, FOSB,
ZSWIM6, RTL8C, CDH20, GTSE1, DOT1L, CEACAM21, WNT5A, ASXL1, RBPMS2, SMARCD2, RNF113A, JRK, LTO1, ZSCAN5B, E2F7, MUC3B, RNF121, GRIN2C, FAM50A, CAMKK1, ZNF395, PRDM16, RANBP1, DEGS2, SLC45A4,
SLC17A8, ARPC1A, RBM43, CIRBP, TFPI, KCNJ10, MAD2L1BP, RFT1, USP36, OR2L3, ZSCAN12, DMRTC2, CHCHD2P9, GUCA1ANB-GUCA1A, UTS2B, JHY, USP18, KRT7, AOC3, MROH1, CCS, VCAN, AP3D1, NDP, FHDC1,
OR2L2, WDTC1, PDXK, PTGDR2, HYCC2, FAM174C, CXCL2, CHMP6, ISYNA1, TIAM1, FGF8, COQ2, LEFTY2, ACTL7B, NELFB, UXT, ERCC2, KCNJ18, DCN, CDC25B, THRA, CD46, PTGS2, FAM110A, ZMIZ2,
IP6K2, ATG2A, F2RL1, JPT1, ZMYND19, RAB3IP, MUC3A, SLC9A3, PRPSAP2, PWWP2A, GBA2, OXTR, ZDHHC8, HLA-DRB1, DIRAS1, SLC30A3, FHIP1B, HIP1R, NEURL1, BHLHE40, FBXL19, SBF1, NEFM, HSPBP1, PPRC1,
PLEC, TMEM165, KIF12, CCDC127, TMOD1, PRR12, TENT5B, ALLC, UCHL1, ARHGDIG, GUCA1A, ZNF444, PATE2, GYS1, DVL1P1, TMEM150B, RCN1, CEP170B, BAIAP3, DGLUCY, MAP3K3, PITPNM1, RAP1GAP2, ARL10, CALB2,
KEL, ZFP41, RFC4, RAX, LRRC23, SLC35E2B, CTNNAL1, HLA-DRB5, MRFAP1L1, CCDC184, MLXIPL, ELP1, HAUS8, IMP4, MRPL2, ZDHHC11, NPR3, IL15RA, CCNO, PDK3, HSPB1, NPM2, MRGPRX3, COL5A1, TRIM50,
PPIF, RELB, DERL3, PCNX3, KRI1, STRN4, EIF5A, CASP7, PEX16, CRELD1, TCF3, ST3GAL1, RFNG, JUP, DUSP23, SQLE, BTN2A1, TM7SF2, ZC3H4, RGL1, INSIG2, SMAD9, SLX9, MYH7, TSPAN9,
INTS15, LIMK1, MMACHC, FBXO6, ATP5F1D, C5AR2, RTL8A, PHYKPL, HSPB3, TIMP1, LAMTOR5, CFL1, HMOX1, EIF5AL1, TNFSF13, HCN4, PPARA, DAG1, ABHD1, ISG20L2, BCO1, TCFL5, DECR2, OTUB1, FOS,
MRPS26, PLEKHO1, KCTD15, CUL7, MOB1B, GAREM1, DMKN, ACSS1, ZSCAN5C, COL6A1, RAD9A, TRIP6, CSNK1G2, PRPF31, BCS1L, DVL1, INPPL1, RBM42, PTOV1, CREBRF, MRGPRX2, MDFIC, ORAI3, ABCC10, IL10RA,
CORO2B, ULBP3, AAMP, KLC2, SNIP1, JPH1, HACD3, GPRASP1, PRSS35, ZNF688, SCCPDH, CDC14A, ZNF282, PML, FAM110C, ANKRD52, LETM1, NPLOC4, SBK1, GPR34, CXCL3, STXBP2, SMPD1, FAM86B2, PNKP,
CCN4, SEC11A, SORCS2, ATF5, WDR25, NACAD, USP43, BCL7B, SERPINA5, CDC42EP4, TTC38, SLC5A6, RAB11FIP5, ABCD4, PSMD8, NBR1, DNAJC30, DLL3, PTX3, USP41P, MYH3, KCNV2, UTP14C, SLC1A6, CXCL1,
STAT6, BEX4, BRSK2, JPT2, THEM6, FOXI3, ANKRD37, CLCF1, DMC1, CCIN, STK40, POGLUT1, NR2E3, LPIN3, DDX41, SMIM13, TGFB1I1, TCIRG1, ITGB5, ASB7, RAB33A, BEND3, MAEA, IGFBP6, IL18,
RHPN1, LDLR, HIP1, TMEM229B, CCNH, SLC4A11, BTN2A2, ULBP1, SLC25A39, SLC30A10, WNK2, MAP1S, CRELD2, HSD3B7, CNPPD1, ST6GALNAC4, SCAF4, SIL1, PNMA1, C2CD2L, CYB5A, D2HGDH, GALNS, ST6GALNAC6, ZNF354A,
FGF1, FAIM2, COLEC11, UBA1, CCDC8, USP46, G0S2, LRAT, NELL2, WRAP73, MSN, POM121, NPTX2, ACADVL, PNPO, DPP7, OR2L5, PHF23, MSRB3, LRRC45, EIF4A3, ATP8A2, BCL3, GSR, TRPV4,
KIF3C, IGSF9, FADS1, RECQL5, VMA22, KCTD18, IL22RA2, LANCL2, SUMO3, TCEAL7, RAB11FIP4, ACAA1, FCRLB, POU3F2, DNHD1, DCAF8L1, PPP1R3E, ZAR1L, ADHFE1, LRRC61, EAF2, PCDH1, TSEN34, SDHAF1, TMEM217,
RAP1GAP, AUP1, LAP3, FBRS, SPOCK2, DAZAP1, GRK6, SPRED3, UMODL1, TNFAIP2, ASPSCR1, FIBCD1, SLC61A1, SLC7A4, KAT5, ZSCAN5A, GRB2, ULBP2, NCKAP5L, NOM1, SLCO4A1, RUNDC1, HMGCL, SF3A1, PEBP4,
THNSL2, MCRIP1, NADK2, SEPTIN9, SLC51A, PRDX4, ALYREF, ALKBH6, BTN2A3P, LIN7B, RGS12, AMMECR1, SYNDIG1, GAA, WDR83OS, ST3GAL2, PLD6, RANGAP1, CLTB, ANAPC2, HSPG2, CD200, SV2A, EPG5, CA8,
ATL1, NXN, PTPRZ1, STX5, STARD13, ATP10A, ARHGAP33, RNASEH2C, EFHD2, SLC35E2A, ARMCX4, POM121B, DCAF4, AXL, CALHM2, UVRAG, COPG2, TTC16, NPAS1, UTP14A, MYCL, CYC1, ZDHHC24, DPY19L1, SETD1B,
CORIN, MCRIP2, IRS2, PDGFC, ZNF710, TMEM26, NIPA1, OR8D1, SPRY4, FKBP11, SAMD5, ALPK1, RAB3IL1, MAN2B2, DCAF8L2, SRPX, CRTAP, ACCS, GCLC, SHMT1, ROBO3, DYNLT1, KCNK1, RASSF7
